Disease: autosomal dominant intellectual developmental disorder
Species: Drosophila melanogaster
Database: Alliance of Genome Resources disease annotations
Description: A intellectual disability characterized by an autosomal dominant inheritance pattern.
Identifier: DOID:0060307
Synonyms: autosomal dominant intellectual disability; autosomal dominant mental retardation; autosomal dominant non-syndromic intellectual disability; autosomal dominant non-syndromic mental retardation
Parent terms: is a autosomal dominant disease; is a intellectual disability
Child terms with annotated genes: Koolen de Vries syndrome (1); Bryant-Li-Bhoj neurodevelopmental syndrome (25); developmental delay, dysmorphic facies, and brain anomalies (2); autosomal dominant intellectual developmental disorder 57 (1); autosomal dominant intellectual developmental disorder 58 (1); autosomal dominant intellectual developmental disorder 59 (1); autosomal dominant intellectual developmental disorder 61 (1); autosomal dominant intellectual developmental disorder 62 (1); autosomal dominant intellectual developmental disorder 63 with macrocephaly (2); autosomal dominant intellectual developmental disorder 65 (2); autosomal dominant intellectual developmental disorder 66 (1); autosomal dominant intellectual developmental disorder 67 (2); autosomal dominant intellectual developmental disorder 68 (1); autosomal dominant intellectual developmental disorder 69 (1); autosomal dominant intellectual developmental disorder 70 (1); autosomal dominant intellectual developmental disorder 72 (1); autosomal dominant intellectual developmental disorder 73 (1); autosomal dominant intellectual developmental disorder 74 (1); autosomal dominant intellectual developmental disorder 75 (1); autosomal dominant intellectual developmental disorder type FRA12A (1); autosomal dominant intellectual developmental disorder 60 with seizures (1); intellectual developmental disorder with dysmorphic facies and behavioral abnormalities (1); neurodevelopmental disorder with or without autism or seizures (1); neurodevelopmental disorder with speech delay, movement abnormalities, and seizures (1); intellectual developmental disorder with seizures and dysmorphic facies (1); autosomal dominant intellectual developmental disorder 1 (1); autosomal dominant intellectual developmental disorder 5 (1); autosomal dominant intellectual developmental disorder 6 (1); autosomal dominant intellectual developmental disorder 7 (1); autosomal dominant neurodevelopmental disorder with or without hyperkinetic movements and seizures (1); NESCAV syndrome (1); autosomal dominant intellectual developmental disorder 10 (1); autosomal dominant intellectual developmental disorder 11 (1); Schuurs-Hoeijmakers syndrome (1); GAND syndrome (1); autosomal dominant intellectual developmental disorder 19 (1); neurodevelopmental disorder with hypotonia, stereotypic hand movements, and impaired language (1); autosomal dominant intellectual developmental disorder 21 (1); autosomal dominant intellectual developmental disorder 23 (1); Vulto-van Silfout-de Vries syndrome (1); autosomal dominant intellectual developmental disorder 26 (1); Coffin-Siris syndrome 9 (1); autosomal dominant intellectual developmental disorder 30 (1); autosomal dominant intellectual developmental disorder 31 (1); Arboleda-Tham syndrome (1); autosomal dominant intellectual developmental disorder 33 (2); autosomal dominant intellectual developmental disorder 34 (1); autosomal dominant intellectual developmental disorder 35 (1); autosomal dominant intellectual developmental disorder 36 (1); White-Sutton syndrome (1); autosomal dominant intellectual developmental disorder 38 (2); autosomal dominant intellectual developmental disorder 39 (1); autosomal dominant intellectual developmental disorder 41 (1); autosomal dominant intellectual developmental disorder 42 (1); autosomal dominant intellectual developmental disorder 43 (1); autosomal dominant intellectual developmental disorder 44 (2); Luo-Schoch-Yamamoto syndrome (1); neurodevelopmental disorder with speech impairment and dysmorphic facies (1); developmental delay, hypotonia, and impaired language (1); neurodevelopmental disorder with dysmorphic facies and thin corpus callosum (1)
Evidence codes: IEA electronic annotation

Associated genes (4):
- wrd (well-rounded): implicated via orthology, IEA based on PPP2R5C (Hsa)
- Liprin-alpha (Liprin-alpha): implicated via orthology, IEA based on PPFIA3 (Hsa)
- sba (six-banded): implicated via orthology, IEA based on Mbd5 (Mmu)
- tay (tay bridge): implicated via orthology, IEA based on Auts2 (Mmu)

Further genes annotated to more specific terms (137):
- 14-3-3zeta (14-3-3zeta)
- ago (archipelago)
- AP-2mu (Adaptor Protein complex 2, mu subunit)
- arm (armadillo)
- ash1 (absent, small, or homeotic discs 1)
- Bap111 (Brahma associated protein 111kD)
- Bap170 (Brahma associated protein 170kD)
- Bap60 (Brahma associated protein 60kD)
- Bicra (BRD4 interacting chromatin remodeling complex associated protein)
- brm (brahma)
- Ca-alpha1D (Ca[2+]-channel protein alpha[[1]] subunit D)
- CaMKII (Calcium/calmodulin-dependent protein kinase II)
- cert (ceramide transfer protein)
- CG42458 (uncharacterized protein)
- CG43689 (uncharacterized protein)
- CG45002 (uncharacterized protein)
- CG46491 (uncharacterized protein)
- CG5510 (uncharacterized protein)
- CG8569 (uncharacterized protein)
- Chc (Clathrin heavy chain)
- Chd1 (Chromodomain-helicase-DNA-binding protein 1)
- Chd3 (Chd3)
- cic (capicua)
- cnc (cap-n-collar)
- cora (coracle)
- CTCF (CTCF)
- ctrip (circadian trip)
- Cul3 (Cullin 3)
- d4 (d4)
- dbo (diablo)
- Deaf1 (Deformed epidermal autoregulatory factor-1)
- DIP2 (DISCO Interacting Protein 2)
- dlg1 (discs large 1)
- Dpp10 (Dipeptidyl peptidase 10)
- dre4 (dre4)
- E(bx) (Enhancer of bithorax)
- e(y)3 (enhancer of yellow 3)
- ebi (ebi)
- eEF1alpha1 (eukaryotic translation elongation factor 1 alpha 1)
- eEF1alpha2 (eukaryotic translation elongation factor 1 alpha 2)
- enok (enoki mushroom)
- FBXO11 (F-box protein 11)
- Fem-1 (Fem-1)
- Frmd5 (FERM domain containing)
- Gbeta13F (G protein beta subunit 13F)
- GluRIA (Glutamate receptor IA)
- GluRIB (Glutamate receptor IB)
- His3.3A (Histone H3.3A)
- His3.3B (Histone H3.3B)
- His3:CG31613 (histone H3)
- His3:CG33803 (histone H3)
- His3:CG33806 (histone H3)
- His3:CG33809 (histone H3)
- His3:CG33812 (histone H3)
- His3:CG33815 (histone H3)
- His3:CG33818 (histone H3)
- His3:CG33821 (histone H3)
- His3:CG33824 (histone H3)
- His3:CG33827 (histone H3)
- His3:CG33830 (histone H3)
- His3:CG33833 (histone H3)
- His3:CG33836 (histone H3)
- His3:CG33839 (histone H3)
- His3:CG33842 (histone H3)
- His3:CG33845 (histone H3)
- His3:CG33848 (histone H3)
- His3:CG33851 (histone H3)
- His3:CG33854 (histone H3)
- His3:CG33857 (histone H3)
- His3:CG33860 (histone H3)
- His3:CG33863 (histone H3)
- His3:CG33866 (histone H3)
- Hmt4-20 (Histone methyltransferase 4-20)
- hyd (hyperplastic discs)
- IntS6 (Integrator 6)
- KCNQ (KCNQ potassium channel)
- Kdm2 (Lysine demethylase 2)
- Kdm4A (Lysine demethylase 4A)
- Kdm4B (Lysine demethylase 4B)
- KrT95D (Krueppel target at 95D)
- Lap1 (Lap1)
- LS2 (Large Subunit 2)
- Mef2 (Myocyte enhancer factor 2)
- Mi-2 (Mi-2)
- mle (maleless)
- mnb (minibrain)
- mor (moira)
- Naa15-16 (N(alpha)-acetyltransferase 15/16)
- Nmdar1 (NMDA receptor 1)
- Nmdar2 (NMDA receptor 2)
- nsl1 (non-specific lethal 1)
- osa (osa)
- par-1 (par-1)
- pho (pleiohomeotic)
- PMCA (plasma membrane calcium ATPase)
- Pp2A-29B (Protein phosphatase 2A at 29B)
- pum (pumilio)
- Pur-alpha (Purine-rich binding protein-alpha)
- Rab11 (Rab11)
- Rac1 (Rac1)
- Rac2 (Rac2)
- raskol (raskol)
- rols (rolling pebbles)
- row (relative of woc)
- Rpt5 (Regulatory particle triple-A ATPase 5)
- Rpt6 (Regulatory particle triple-A ATPase 6)
- Rpt6R (Regulatory particle triple-A ATPase 6-related)
- SA1 (Stromalin 1)
- SA2 (Stromalin 2)
- Sce (Sex combs extra)
- Set (Set)
- Set1 (SET domain containing 1)
- Set2 (SET domain containing 2)
- SF2 (Splicing factor 2)
- Sgf11 (SAGA associated factor 11kDa)
- shn (schnurri)
- simj (simjang)
- Sin3A (Sin3A)
- skd (skuld)
- sktl (skittles)
- Snr1 (Snf5-related 1)
- Sox14 (Sox box protein 14)
- Srrm234 (Serine-arginine repetitive matrix 2/3/4)
- stg1 (stargazin-like protein)
- Taf4 (TBP-associated factor 4)
- Tango14 (Transport and Golgi organization 14)
- Task6 (TWIK-related acid-sensitive K[+] channel 6)
- Task7 (TWIK-related acid-sensitive K[+] channel 7)
- Tlk (Tousled-like kinase)
- Tnpo (Transportin)
- tra2 (transformer 2)
- trio (trio)
- trx (trithorax)
- U2af50 (U2 small nuclear riboprotein auxiliary factor 50)
- unc-104 (uncoordinated-104)
- unc-13 (unc-13)
- upSET (upSET)
